Organism: Mus musculus
Source: TFLink, small- and large-scale evidence

Targets (64):
Dlg3, Flrt3, Gm20715, Rftn1, Fabp7, Taf11, Cmip, Tbxa2r, Ehf, Rasgrp3, Prickle1, Trp53bp1, Cc2d2a, Dusp1, Dnajb13, Hoxb3, Nin, Dll3, Spink4, Cmtr1, Pcm1, Kcnh7, Gpr19, Rimbp2, Fgd4,
Zbtb18, Ptprz1, Anks1, Epb41l5, Adamtsl2, Cacna1s, Ppm1k, Borcs5, Ropn1l, Atp8a1, Lats2, Pdxp, Lypla2, Limch1, Mrpl3, Arg1, Pcbp4, Ppp3ca, Dgkz, Cyp4x1, Hmgxb3, Mms19, Pex12, Robo3, Lefty1,
Ap2b1, Aanat, Acot11, Haus3, Gpt2, Rbm4, Pwwp2a, Poln, Grin2c, Mycn, Sh3bp1, Spart, Ptgds, Pip4k2a

Transcription factor: Msgn1 (mesogenin 1)
